Disease: myopathy with extrapyramidal signs
Species: Mus musculus
Database: Alliance of Genome Resources disease annotations
Description: A myopathy characterized by early childhood onset of proximal muscle weakness, with development of progressive extrapyramidal motor signs in most patients, and learning disabilities that has material basis in compound heterozygous or homozygous mutation in the MICU1 gene on chromosome 10q22.1.
Identifier: DOID:0111335
Synonyms: MICU1-RELATED CONDITION; MICU1-RELATED DISORDERS; MPXPS; proximal myopathy with extrapyramidal signs
Parent terms: is a autosomal recessive disease; is a myopathy; is a Muscle Weakness
Evidence codes: IEA electronic annotation

Associated genes (1):
- Micu1 (mitochondrial calcium uptake 1): implicated via orthology, IEA based on MICU1 (Dme), MICU1 (Hsa)
